# Alpha/Beta T-Cell Lymphopenia with Gamma/Delta T-Cell Expansion, Severe Cytomegalovirus Infection, and Autoimmunity

Organism: Homo sapiens
Source: Rat Genome Database disease ontology annotations
Evidence codes: EXP inferred from experiment; IAGP association of genotype and phenotype

Genes annotated directly (1):
- RAG1 (recombination activating 1): EXP from CTD; IAGP from ClinVar; IAGP from OMIM; 12 more

Identifier: DOID:9005774
Synonyms: COMBINED IMMUNODEFICIENCY DUE TO PARTIAL RAG1 DEFICIENCY
Parent terms: is a autoimmune disease; is a Cytomegalovirus Infections; is a T-Lymphocytopenia
